# response to cortisol

Organism: Homo sapiens
Source: Gene Ontology annotations
Aspect: biological process
Evidence codes: IEA electronic annotation; IEP expression pattern

Any process that results in a change in state or activity of a cell or an organism (in terms of movement, secretion, enzyme production, gene expression, etc.) as a result of a cortisol stimulus. Cortisol is the major natural glucocorticoid synthesized in the zona fasciculata of the adrenal cortex; it affects the metabolism of glucose, protein, and fats and has appreciable mineralocorticoid activity. It also regulates the immune system and affects many other functions.

Genes annotated directly (2):
- SLIT3 (slit guidance ligand 3): involved in, IEP PMID:18566128; IEA
- SLIT2 (slit guidance ligand 2): involved in, IEP PMID:18566128; IEA

Genes annotated directly: involved in, IEA (4):
- CAD (carbamoyl-phosphate synthetase 2, aspartate transcarbamylase, and dihydroorotase)
- IGFBP7 (insulin like growth factor binding protein 7)
- TAT (tyrosine aminotransferase)
- TDO2 (tryptophan 2,3-dioxygenase)

Further genes annotated to more specific terms (1):
- KLF9 (KLF transcription factor 9)

Identifier: GO:0051414
Synonyms: response to cortisol stimulus; response to hydrocortisone stimulus
Parent terms: is a response to glucocorticoid; is a response to alcohol; is a response to ketone
Child terms with annotated genes: cellular response to cortisol stimulus (1)
